breast invasive ductal carcinoma cell
Homo sapiens, Harmonizome dataset TISSUES Text-mining Tissue Protein Expression Evidence Scores

Infiltrating ductal carcinoma is one of several recognized specific patterns of cancer of the breast. It is so named because it begins in the cells forming the ducts of the breast. It is the most common form of breast cancer, comprising 65-85% of all cases. (BRENDA Tissue and Enzyme Source Ontology, BTO_0002844)

Set type: tissue
Association: protein-tissue associations from automated text-mining of biomedical literature
Measurement: association by text-mining

Genes (46):
- KRT72 (keratin 72)
- UQCRC2 (ubiquinol-cytochrome c reductase core protein 2)
- NENF (neudesin neurotrophic factor)
- THBS3 (thrombospondin 3)
- CTHRC1 (collagen triple helix repeat containing 1)
- FAP (fibroblast activation protein alpha)
- INSIG2 (insulin induced gene 2)
- S100A2 (S100 calcium binding protein A2)
- ATP5PO (ATP synthase peripheral stalk subunit OSCP)
- NDUFS3 (NADH:ubiquinone oxidoreductase core subunit S3)
- DDR1 (discoidin domain receptor tyrosine kinase 1)
- KRT17 (keratin 17)
- RBP2 (retinol binding protein 2)
- EMP1 (epithelial membrane protein 1)
- ASPN (asporin)
- PLAUR (plasminogen activator, urokinase receptor)
- CRABP2 (cellular retinoic acid binding protein 2)
- DVL1 (dishevelled segment polarity protein 1)
- LMO2 (LIM domain only 2)
- COL3A1 (collagen type III alpha 1 chain)
- MIR17 (microRNA 17)
- SDHB (succinate dehydrogenase complex iron sulfur subunit B)
- RUNX3 (RUNX family transcription factor 3)
- AXL (AXL receptor tyrosine kinase)
- JUP (junction plakoglobin)
- PPIA (peptidylprolyl isomerase A)
- SPHK1 (sphingosine kinase 1)
- CDSN (corneodesmosin)
- DSP (desmoplakin)
- MFGE8 (milk fat globule EGF and factor V/VIII domain containing)
- ID1 (inhibitor of DNA binding 1)
- S100A4 (S100 calcium binding protein A4)
- TAGLN (transgelin)
- LMNA (lamin A/C)
- CYB5A (cytochrome b5 type A)
- CALD1 (caldesmon 1)
- KRT14 (keratin 14)
- KRT8 (keratin 8)
- PGR (progesterone receptor)
- CDH1 (cadherin 1)
- ABCG2 (ATP binding cassette subfamily G member 2 (JR blood group))
- SCARB2 (scavenger receptor class B member 2)
- CYP2E1 (cytochrome P450 family 2 subfamily E member 1)
- CD36 (CD36 molecule (CD36 blood group))
- CYP3A4 (cytochrome P450 family 3 subfamily A member 4)
- SCARB1 (scavenger receptor class B member 1)
